Organism: Homo sapiens
Source: TFLink, small- and large-scale evidence (part 4 of 5)

Targets, continued:
PEX5L, PEX6, PEX7, PFAS, PFDN1, PFDN2, PFDN4, PFDN5, PFDN6, PFKFB1, PFKFB2, PFKFB3, PFKFB4, PFKL, PFKM, PFKP, PFN1, PFN2, PFN3, PFN4, PGAM1, PGAM2, PGAM5, PGAP1, PGAP2,
PGAP3, PGAP4, PGAP6, PGBD1, PGBD2, PGBD3, PGBD4, PGBD5, PGC, PGCKA1, PGD, PGGHG, PGGT1B, PGK1, PGK2, PGLYRP2, PGLYRP3, PGLYRP4, PGM1, PGM2, PGM2L1, PGM3, PGP, PGPEP1, PGPEP1L,
PGR, PGRMC2, PGS1, PHACTR1, PHACTR2, PHACTR3, PHACTR4, PHAF1, PHAX, PHB1, PHB2, PHC1, PHC2, PHC3, PHETA1, PHF1, PHF10, PHF11, PHF12, PHF13, PHF14, PHF19, PHF2, PHF20, PHF20L1,
PHF21A, PHF21B, PHF23, PHF3, PHF5A, PHF6, PHF7, PHF8, PHGDH, PHIP, PHKA2, PHKB, PHKG2, PHLDA1, PHLDA2, PHLDA3, PHLDB1, PHLDB2, PHLDB3, PHLPP1, PHLPP2, PHOSPHO1, PHOX2A, PHOX2B, PHPT1,
PHRF1, PHTF1, PHTF2, PHYHD1, PHYHIP, PHYKPL, PI16, PI3, PI4K2A, PI4K2B, PI4KA, PI4KB, PIAS1, PIAS2, PIAS3, PIAS4, PIBF1, PICALM, PICK1, PID1, PIDD1, PIERCE1, PIERCE2, PIEZO1, PIEZO2,
PIF1, PIGB, PIGBOS1, PIGC, PIGF, PIGG, PIGH, PIGK, PIGL, PIGM, PIGN, PIGO, PIGP, PIGQ, PIGR, PIGS, PIGT, PIGU, PIGV, PIGW, PIGX, PIGY, PIGZ, PIH1D1, PIH1D2,
PIK3AP1, PIK3C2B, PIK3C3, PIK3CA, PIK3CB, PIK3CD, PIK3CG, PIK3IP1, PIK3R1, PIK3R2, PIK3R3, PIK3R4, PIK3R5, PIKFYVE, PILRA, PILRB, PIM1, PIM2, PIM3, PIMREG, PIN1, PIN4, PINK1, PINLYP, PINX1,
PIP, PIP4K2A, PIP4K2B, PIP4K2C, PIP4P1, PIP4P2, PIP5K1A, PIP5K1B, PIP5K1C, PIP5KL1, PIPOX, PIR, PISD, PITHD1, PITPNA, PITPNB, PITPNC1, PITPNM1, PITPNM2, PITPNM3, PITRM1, PITX1, PITX2, PITX3, PIWIL1,
PIWIL4, PJA1, PJA2, PJVK, PKD1, PKD1L1, PKD1L2, PKD2, PKDCC, PKHD1, PKHD1L1, PKIA, PKIB, PKIG, PKLR, PKM, PKMYT1, PKN1, PKN2, PKN3, PKNOX1, PKNOX2, PKP1, PKP2, PKP3,
PKP4, PLA1A, PLA2G12A, PLA2G15, PLA2G2A, PLA2G2C, PLA2G4A, PLA2G4B, PLA2G4D, PLA2G6, PLA2G7, PLA2R1, PLAA, PLAAT1, PLAAT2, PLAAT3, PLAAT4, PLAAT5, PLAC8, PLAC9, PLAG1, PLAGL1, PLAGL2, PLAT, PLAU,
PLAUR, PLB1, PLBD1, PLBD2, PLCB1, PLCB2, PLCB3, PLCB4, PLCD1, PLCD3, PLCE1, PLCG1, PLCG2, PLCH1, PLCH2, PLCL1, PLCXD1, PLCXD2, PLCXD3, PLD1, PLD2, PLD3, PLD4, PLD5, PLD6,
PLEC, PLEK, PLEK2, PLEKHA2, PLEKHA3, PLEKHA4, PLEKHA5, PLEKHA6, PLEKHA7, PLEKHA8, PLEKHB1, PLEKHB2, PLEKHD1, PLEKHF1, PLEKHF2, PLEKHG1, PLEKHG2, PLEKHG3, PLEKHG4, PLEKHG4B, PLEKHG5, PLEKHH1, PLEKHH2, PLEKHH3, PLEKHJ1,
PLEKHM1, PLEKHM2, PLEKHM3, PLEKHN1, PLEKHO1, PLEKHO2, PLET1, PLG, PLGLB1, PLGRKT, PLIN1, PLIN2, PLIN3, PLIN4, PLIN5, PLK1, PLK2, PLK3, PLK5, PLLP, PLOD1, PLOD2, PLOD3, PLP2, PLPBP,
PLPP1, PLPP2, PLPP3, PLPP4, PLPP5, PLPP6, PLPP7, PLPPR1, PLPPR3, PLPPR5, PLS1, PLSCR1, PLSCR2, PLSCR3, PLSCR4, PLSCR5, PLVAP, PLXDC1, PLXDC2, PLXNA1, PLXNA2, PLXNA3, PLXNA4, PLXNB1, PLXNB2,
PLXNB3, PLXNC1, PLXND1, PM20D1, PM20D2, PMAIP1, PMEL, PMEPA1, PMF1, PMFBP1, PMIS2, PML, PMM1, PMM2, PMP2, PMP22, PMPCA, PMS1, PMVK, PNCK, PNISR, PNKD, PNKP, PNLDC1, PNMA1,
PNMA2, PNMA3, PNMA5, PNMA8A, PNMA8B, PNMT, PNN, PNO1, PNOC, PNPLA1, PNPLA2, PNPLA3, PNPLA4, PNPLA5, PNPLA6, PNPLA7, PNPLA8, PNPO, PNPT1, PNRC1, PNRC2, POC1A, POC1B, POC1B-GALNT4, POC5,
PODN, PODNL1, PODXL, PODXL2, POFUT1, POFUT2, POFUT3, POFUT4, POGK, POGLUT1, POGLUT2, POGZ, POLA1, POLA2, POLB, POLD1, POLD2, POLD3, POLD4, POLDIP2, POLDIP3, POLE, POLE3, POLE4, POLG,
POLG2, POLH, POLI, POLK, POLL, POLM, POLN, POLQ, POLR1A, POLR1B, POLR1C, POLR1D, POLR1E, POLR1F, POLR1G, POLR1H, POLR2A, POLR2B, POLR2C, POLR2D, POLR2E, POLR2F, POLR2G, POLR2H, POLR2I,
POLR2J, POLR2J2, POLR2J3, POLR2K, POLR2L, POLR2M, POLR3A, POLR3B, POLR3C, POLR3D, POLR3E, POLR3G, POLR3GL, POLR3H, POLRMT, POM121, POM121C, POM121L12, POMC, POMGNT1, POMGNT2, POMP, POMT1, POMZP3, PON1,
PON2, PON3, POP1, POP4, POP7, POPDC1, POPDC3, POR, PORCN, POT1, POTEB, POTEF, POTEM, POU2AF1, POU2AF2, POU2AF3, POU2F1, POU2F2, POU2F3, POU3F1, POU3F2, POU3F3, POU4F1, POU4F2, POU5F1,
POU5F1B, POU5F2, POU6F1, POU6F2, PPA1, PPA2, PPAN, PPARA, PPARD, PPARG, PPARGC1A, PPARGC1B, PPAT, PPCDC, PPCS, PPDPF, PPDPFL, PPEF1, PPEF2, PPFIA1, PPFIA2, PPFIA3, PPFIA4, PPFIBP1, PPFIBP2,
PPHLN1, PPIA, PPIB, PPIC, PPID, PPIE, PPIF, PPIG, PPIH, PPIL1, PPIL2, PPIL3, PPIL4, PPIL6, PPIP5K2, PPL, PPM1A, PPM1B, PPM1D, PPM1E, PPM1F, PPM1G, PPM1H, PPM1J, PPM1K,
PPM1L, PPM1M, PPM1N, PPME1, PPOX, PPP1CA, PPP1CB, PPP1CC, PPP1R10, PPP1R11, PPP1R12A, PPP1R12B, PPP1R12C, PPP1R13B, PPP1R13L, PPP1R14A, PPP1R14B, PPP1R14C, PPP1R14D, PPP1R15A, PPP1R15B, PPP1R16A, PPP1R16B, PPP1R18, PPP1R1A,
PPP1R1B, PPP1R2, PPP1R21, PPP1R26, PPP1R27, PPP1R2C, PPP1R35, PPP1R37, PPP1R3B, PPP1R3C, PPP1R3D, PPP1R3E, PPP1R3F, PPP1R3G, PPP1R42, PPP1R7, PPP1R8, PPP1R9A, PPP1R9B, PPP2CA, PPP2CB, PPP2R1A, PPP2R1B, PPP2R2A, PPP2R2B,
PPP2R2C, PPP2R2D, PPP2R3A, PPP2R3B, PPP2R3C, PPP2R5A, PPP2R5B, PPP2R5C, PPP2R5D, PPP2R5E, PPP3CA, PPP3CB, PPP3R1, PPP4C, PPP4R1, PPP4R2, PPP4R3A, PPP4R3B, PPP4R4, PPP5C, PPP5D1P, PPP6C, PPP6R1, PPP6R2, PPP6R3,
PPRC1, PPT1, PPT2, PPTC7, PPY, PQBP1, PRAC1, PRADC1, PRAF2, PRAG1, PRAME, PRAP1, PRC1, PRCC, PRCD, PRCP, PRDM1, PRDM10, PRDM11, PRDM12, PRDM14, PRDM15, PRDM16, PRDM2, PRDM4,
PRDM5, PRDM6, PRDM7, PRDM8, PRDM9, PRDX1, PRDX2, PRDX3, PRDX4, PRDX5, PRDX6, PREB, PRELID1, PRELID2, PRELID3A, PRELID3B, PRELP, PREP, PREPL, PREX1, PREX2, PRF1, PRG3, PRH1, PRICKLE1,
PRICKLE2, PRICKLE3, PRICKLE4, PRIM1, PRIM2, PRIMA1, PRIMPOL, PRKAA1, PRKAA2, PRKAB1, PRKAB2, PRKACA, PRKACB, PRKAG1, PRKAG2, PRKAR1A, PRKAR1B, PRKAR2A, PRKAR2B, PRKCA, PRKCB, PRKCD, PRKCE, PRKCG, PRKCH,
PRKCI, PRKCQ, PRKCSH, PRKCZ, PRKD2, PRKD3, PRKDC, PRKG1, PRKG2, PRKN, PRKRA, PRKRIP1, PRKX, PRL, PRLHR, PRLR, PRM1, PRM2, PRMT1, PRMT2, PRMT2IP, PRMT3, PRMT5, PRMT6, PRMT7,
PRMT8, PRMT9, PRND, PRNP, PROC, PROCA1, PROCR, PRODH, PRODH2, PROK1, PROK2, PROKR1, PROKR2, PROM1, PROM2, PRORP, PROS1, PROSER1, PROSER2, PROSER3, PROX1, PROZ, PRP4K, PRPF18, PRPF19,
PRPF3, PRPF31, PRPF38A, PRPF38B, PRPF39, PRPF4, PRPF40A, PRPF40B, PRPF6, PRPF8, PRPH, PRPH2, PRPS1, PRPS2, PRPSAP1, PRPSAP2, PRR11, PRR12, PRR13, PRR14, PRR14L, PRR15, PRR16, PRR18, PRR19,
PRR23E, PRR25, PRR27, PRR29, PRR3, PRR32, PRR34, PRR35, PRR36, PRR4, PRR5, PRR5-ARHGAP8, PRR5L, PRR7, PRRC1, PRRC2A, PRRC2B, PRRC2C, PRRG1, PRRG2, PRRG3, PRRT1, PRRT2, PRRT3, PRRT4,
PRRX1, PRRX2, PRSS12, PRSS16, PRSS21, PRSS22, PRSS23, PRSS27, PRSS35, PRSS36, PRSS38, PRSS41, PRSS42P, PRSS45P, PRSS50, PRSS51, PRSS8, PRTFDC1, PRTG, PRTN3, PRUNE1, PRUNE2, PRX, PRXL2A, PRXL2B,
PRXL2C, PSAP, PSAPL1, PSAT1, PSCA, PSD, PSD2, PSD3, PSD4, PSEN1, PSEN2, PSENEN, PSIP1, PSKH1, PSKH2, PSMA1, PSMA2, PSMA4, PSMA5, PSMA6, PSMA7, PSMB1, PSMB10, PSMB2, PSMB3,
PSMB4, PSMB5, PSMB6, PSMB7, PSMB8, PSMB9, PSMC1, PSMC2, PSMC3, PSMC3IP, PSMC4, PSMC5, PSMC6, PSMD1, PSMD10, PSMD11, PSMD12, PSMD13, PSMD14, PSMD2, PSMD3, PSMD4, PSMD5, PSMD6, PSMD7,
PSMD8, PSMD9, PSME1, PSME2, PSME3, PSME3IP1, PSME4, PSMF1, PSMG1, PSMG2, PSMG3, PSMG4, PSORS1C1, PSPC1, PSPH, PSPN, PSRC1, PSTK, PSTPIP1, PSTPIP2, PTAFR, PTAR1, PTBP1, PTBP2, PTBP3,
PTCD1, PTCD2, PTCD3, PTCH1, PTCH2, PTCHD1, PTCRA, PTDSS1, PTDSS2, PTEN, PTER, PTGDR, PTGDR2, PTGDS, PTGER1, PTGER2, PTGER3, PTGER4, PTGES, PTGES2, PTGES3, PTGES3L, PTGFR, PTGFRN, PTGIS,
PTGR1, PTGR2, PTGR3, PTGS1, PTGS2, PTH1R, PTH2, PTHLH, PTK2, PTK2B, PTK6, PTK7, PTMA, PTMS, PTN, PTOV1, PTP4A1, PTP4A2, PTP4A3, PTPA, PTPDC1, PTPMT1, PTPN1, PTPN11, PTPN12,
PTPN13, PTPN14, PTPN18, PTPN2, PTPN21, PTPN22, PTPN23, PTPN3, PTPN4, PTPN5, PTPN6, PTPN7, PTPN9, PTPRA, PTPRB, PTPRD, PTPRE, PTPRF, PTPRG, PTPRH, PTPRJ, PTPRK, PTPRM, PTPRN, PTPRN2,
PTPRR, PTPRS, PTPRT, PTPRU, PTPRZ1, PTRH1, PTRH2, PTRHD1, PTS, PTTG1, PTTG1IP, PTX3, PUDP, PUF60, PUM1, PUM2, PUM3, PURA, PURB, PURG, PUS1, PUS10, PUS3, PUS7, PUS7L,
PUSL1, PVALB, PVALEF, PVR, PWP1, PWP2, PWWP2A, PWWP2B, PWWP3A, PXDC1, PXDN, PXDNL, PXK, PXMP2, PXMP4, PXN, PXT1, PXYLP1, PYCARD, PYCR1, PYCR2, PYCR3, PYGB, PYGM, PYGO1,
PYGO2, PYHIN1, PYM1, PYROXD1, PYROXD2, PYURF, PYY, QARS1, QDPR, QKI, QNG1, QPCT, QPCTL, QPRT, QRFPR, QRICH1, QRICH2, QRSL1, QSER1, QSOX1, QSOX2, QTGAL, QTMAN, QTRT1, QTRT2,
R3HCC1, R3HCC1L, R3HDM1, R3HDM2, R3HDM4, RAB10, RAB11A, RAB11B, RAB11FIP1, RAB11FIP2, RAB11FIP3, RAB11FIP4, RAB11FIP5, RAB12, RAB13, RAB14, RAB17, RAB18, RAB19, RAB1A, RAB1B, RAB20, RAB21, RAB22A, RAB23,
RAB24, RAB25, RAB26, RAB27A, RAB28, RAB29, RAB2A, RAB2B, RAB30, RAB31, RAB33B, RAB34, RAB35, RAB36, RAB37, RAB38, RAB39A, RAB39B, RAB3A, RAB3B, RAB3D, RAB3GAP1, RAB3GAP2, RAB3IL1, RAB3IP,
RAB40B, RAB40C, RAB43, RAB4A, RAB4B, RAB5A, RAB5B, RAB5C, RAB5IF, RAB6A, RAB6B, RAB6C, RAB7A, RAB7B, RAB8A, RAB8B, RABAC1, RABEP1, RABEP2, RABEPK, RABGAP1, RABGAP1L, RABGEF1, RABGGTA, RABGGTB,
RABIF, RABL6, RAC1, RAC2, RAC3, RACGAP1, RACK1, RAD1, RAD17, RAD18, RAD21, RAD23A, RAD23B, RAD50, RAD51, RAD51AP1, RAD51AP2, RAD51B, RAD51C, RAD51D, RAD52, RAD54L, RAD54L2, RAD9A, RAD9B,
RADIL, RAE1, RAET1E, RAET1G, RAET1L, RAF1, RAG1, RAI1, RAI14, RAI2, RALA, RALB, RALBP1, RALGAPA2, RALGAPB, RALGDS, RALGPS1, RALGPS2, RALY, RAMAC, RAMP1, RAMP2, RAMP3, RAN, RANBP1,
RANBP10, RANBP17, RANBP2, RANBP3, RANBP3L, RANBP9, RANGAP1, RAP1A, RAP1B, RAP1GAP, RAP1GAP2, RAP1GDS1, RAP2A, RAP2B, RAP2C, RAPGEF1, RAPGEF2, RAPGEF3, RAPGEF4, RAPGEF5, RAPGEF6, RAPGEFL1, RAPH1, RARA, RARB,
RARG, RARRES2, RARS1, RASA1, RASA2, RASA3, RASA4, RASAL1, RASAL2, RASAL3, RASD1, RASD2, RASEF, RASGEF1A, RASGEF1B, RASGEF1C, RASGRF1, RASGRF2, RASGRP1, RASGRP2, RASGRP4, RASIP1, RASL10A, RASL10B, RASL11A,
RASL11B, RASSF1, RASSF10, RASSF2, RASSF3, RASSF4, RASSF5, RASSF6, RASSF7, RASSF8, RASSF9, RAVER1, RAVER2, RAX, RAX2, RB1, RB1CC1, RBAK, RBAK-RBAKDN, RBBP4, RBBP5, RBBP6, RBBP7, RBBP8, RBBP8NL,
RBCK1, RBFA, RBFOX1, RBFOX2, RBFOX3, RBIS, RBKS, RBL1, RBL2, RBM10, RBM11, RBM12, RBM12B, RBM14, RBM15, RBM15B, RBM17, RBM18, RBM19, RBM20, RBM22, RBM23, RBM24, RBM25, RBM26,
RBM27, RBM28, RBM3, RBM33, RBM34, RBM38, RBM39, RBM4, RBM42, RBM43, RBM45, RBM47, RBM48, RBM4B, RBM5, RBM6, RBM7, RBM8A, RBMS1, RBMS2, RBMS3, RBMX, RBMX2, RBMXL1, RBMXL2,
RBP1, RBP2, RBP4, RBP5, RBPJ, RBPJL, RBPMS, RBPMS2, RBSN, RBX1, RC3H1, RC3H2, RCAN1, RCAN2, RCAN3, RCBTB1, RCBTB2, RCC1, RCC1L, RCC2, RCCD1, RCE1, RCHY1, RCL1, RCN1,
RCN2, RCOR1, RCOR2, RCOR3, RCSD1, RCVRN, RD3, RDH10, RDH11, RDH12, RDH13, RDH14, RDH16, RDH5, RDM1, RDX, RECK, RECQL, RECQL4, RECQL5, REEP1, REEP2, REEP3, REEP4, REEP5,
REEP6, REG3G, REG4, REL, RELA, RELB, RELCH, RELL1, RELL2, RELN, RELT, REM2, REN, RENBP, REPIN1, REPS1, REPS2, RER1, RERE, RESF1, REST, RET, RETREG1, RETREG2, RETREG3,
RETSAT, REV1, REV3L, REX1BD, REXO1, REXO2, REXO4, REXO5, RFC1, RFC2, RFC3, RFC4, RFC5, RFESD, RFFL, RFK, RFLNA, RFNG, RFPL2, RFT1, RFTN1, RFWD3, RFX1, RFX2, RFX3,
RFX4, RFX5, RFX7, RFX8, RFXANK, RFXAP, RGCC, RGL1, RGL2, RGL3, RGMA, RGMB, RGP1, RGPD4, RGS1, RGS10, RGS11, RGS12, RGS14, RGS16, RGS17, RGS18, RGS19, RGS2, RGS20,
RGS3, RGS5, RGS6, RGS7, RGS7BP, RGS8, RGS9, RGS9BP, RGSL1, RHBDD1, RHBDD2, RHBDD3, RHBDF1, RHBDF2, RHBDL1, RHBDL2, RHBDL3, RHBG, RHCE, RHCG, RHEB, RHEBL1, RHEX, RHOA, RHOB,
RHOBTB1, RHOBTB2, RHOBTB3, RHOC, RHOD, RHOF, RHOG, RHOH, RHOJ, RHOQ, RHOT1, RHOT2, RHOU, RHOV, RHOXF1, RHOXF2B, RHPN1, RHPN2, RIBC1, RIC1, RIC8A, RIC8B, RICTOR, RIDA, RIF1,
RIGI, RIIAD1, RILP, RILPL1, RILPL2, RIMBP2, RIMBP3, RIMKLA, RIMKLB, RIMOC1, RIMS1, RIMS2, RIMS3, RIMS4, RIN1, RIN3, RING1, RINL, RINT1, RIOK1, RIOK2, RIOK3, RIOX1, RIOX2, RIPK1,
RIPK2, RIPK4, RIPOR1, RIPOR2, RIPOR3, RIPPLY2, RIPPLY3, RIT1, RITA1, RLBP1, RLF, RLIM, RLN3, RMC1, RMDN1, RMDN2, RMDN3, RMI1, RMI2, RMND1, RMND5A, RMND5B, RMP64, RNASE1, RNASE11,
RNASE2, RNASE4, RNASEH1, RNASEH2A, RNASEH2C, RNASEK, RNASEK-C17orf49, RNASEL, RNASET2, RND1, RND2, RND3, RNF10, RNF103, RNF11, RNF111, RNF112, RNF113A, RNF114, RNF115, RNF121, RNF122, RNF123, RNF125, RNF126,
RNF13, RNF130, RNF135, RNF138, RNF139, RNF14, RNF141, RNF144A, RNF144B, RNF145, RNF149, RNF150, RNF151, RNF152, RNF157, RNF166, RNF167, RNF168, RNF169, RNF17, RNF170, RNF180, RNF181, RNF182, RNF183,
RNF185, RNF187, RNF19A, RNF19B, RNF2, RNF20, RNF207, RNF208, RNF212, RNF212B, RNF213, RNF214, RNF215, RNF216, RNF217, RNF220, RNF222, RNF223, RNF224, RNF227, RNF24, RNF25, RNF31, RNF32, RNF34,
RNF38, RNF39, RNF4, RNF40, RNF41, RNF43, RNF44, RNF5, RNF6, RNF7, RNF8, RNFT1, RNFT2, RNGTT, RNH1, RNMT, RNPC3, RNPEP, RNPEPL1, RNPS1, RO60, ROBO1, ROBO2, ROBO3, ROBO4,
ROCK1, ROCK2, ROGDI, ROM1, ROMO1, ROPN1L, ROR1, ROR2, RORA, RORB, RORC, ROS1, RP1L1, RP9, RPA1, RPA2, RPA3, RPAIN, RPAP1, RPAP2, RPAP3, RPF1, RPF2, RPGR, RPGRIP1,
RPGRIP1L, RPH3A, RPH3AL, RPIA, RPL10, RPL10A, RPL11, RPL12, RPL13, RPL13A, RPL14, RPL15, RPL17, RPL17-C18orf32, RPL18, RPL18A, RPL19, RPL21, RPL22, RPL22L1, RPL23, RPL23A, RPL24, RPL26, RPL26L1,
RPL27, RPL27A, RPL28, RPL29, RPL3, RPL30, RPL31, RPL32, RPL34, RPL35, RPL35A, RPL36, RPL36A, RPL36A-HNRNPH2, RPL36AL, RPL37, RPL37A, RPL38, RPL39, RPL39L, RPL3L, RPL4, RPL41, RPL5, RPL6,
RPL7, RPL7A, RPL7L1, RPL8, RPL9, RPLP0, RPLP1, RPLP2, RPN1, RPN2, RPP14, RPP21, RPP25, RPP25L, RPP38, RPP40, RPRD1A, RPRD1B, RPRD2, RPRM, RPS10, RPS10-NUDT3, RPS11, RPS12, RPS13,
RPS14, RPS15, RPS15A, RPS16, RPS17, RPS18, RPS19, RPS19BP1, RPS2, RPS20, RPS21, RPS23, RPS24, RPS25, RPS26, RPS27, RPS27A, RPS27L, RPS28, RPS29, RPS3, RPS3A, RPS4X, RPS4Y1, RPS5,
RPS6, RPS6KA1, RPS6KA2, RPS6KA3, RPS6KA4, RPS6KA5, RPS6KA6, RPS6KB1, RPS6KB2, RPS6KC1, RPS7, RPS8, RPS9, RPSA, RPTOR, RPUSD1, RPUSD2, RPUSD4, RRAD, RRAGA, RRAGB, RRAGC, RRAGD, RRAS, RRAS2,
RRBP1, RREB1, RRM1, RRM2, RRM2B, RRN3, RRP1, RRP12, RRP15, RRP1B, RRP36, RRP7A, RRP8, RRP9, RRS1, RS1, RSAD1, RSAD2, RSBN1, RSBN1L, RSF1, RSL1D1, RSL24D1, RSPH1, RSPH14,
RSPH3, RSPH9, RSPO1, RSPO2, RSPO4, RSPRY1, RSRC1, RSRC2, RSRP1, RSU1, RTBDN, RTCA, RTCB, RTEL1, RTEL1-TNFRSF6B, RTF1, RTF2, RTKN, RTKN2, RTL1, RTL10, RTL5, RTL6, RTL8A, RTL8B,
RTL8C, RTL9, RTN2, RTN3, RTN4, RTN4R, RTN4RL1, RTN4RL2, RTP4, RTP5, RTRAF, RTTN, RUBCN, RUBCNL, RUFY1, RUFY2, RUFY3, RUFY4, RUMY2, RUNDC1, RUNDC3A, RUNDC3B, RUNX1, RUNX1T1, RUNX2,
RUNX3, RUSC1, RUSC2, RUSF1, RUVBL1, RUVBL2, RWDD1, RWDD2A, RWDD3, RWDD4, RXFP2, RXFP3, RXFP4, RXRA, RXRB, RXRG, RXYLT1, RYBP, RYK, RYR1, RYR2, RYR3, S100A1, S100A10, S100A11,
S100A13, S100A14, S100A16, S100A2, S100A4, S100A5, S100A6, S100A7A, S100A7P3, S100A8, S100B, S100PBP, S100Z, S1PR1, S1PR2, S1PR3, S1PR4, S1PR5, SAA1, SAA4, SAAL1, SACK1A, SACK1B, SACK1C, SACK1D,
SACK1E, SACK1F, SACK1G, SACK1H, SACM1L, SACS, SAE1, SAFB, SAFB2, SALL1, SALL2, SALL4, SAMD10, SAMD11, SAMD12, SAMD13, SAMD14, SAMD15, SAMD3, SAMD4A, SAMD4B, SAMD5, SAMD8, SAMD9, SAMHD1,
SAMM50, SAMSN1, SAMTOR, SANBR, SAP130, SAP18, SAP25, SAP30, SAP30BP, SAP30L, SAPCD2, SAR1A, SAR1B, SARAF, SARDH, SARM1, SARNP, SARS1, SARS2, SART1, SART3, SASH1, SASH3, SASS6, SAT1,
SAT2, SATB1, SATB2, SATL1, SAV1, SAXO1, SAXO2, SAXO4, SAXO5, SAXO6, SAYSD1, SBF1, SBF2, SBK1, SBK2, SBK3, SBNO1, SBNO2, SBSN, SC5D, SCAF1, SCAF11, SCAF4, SCAF8, SCAI,
SCAMP1, SCAMP2, SCAMP3, SCAMP4, SCAMP5, SCAND1, SCAND3, SCAP, SCARA3, SCARA5, SCARB1, SCARB2, SCARF1, SCARF2, SCCPDH, SCD, SCD5, SCFD1, SCFD2, SCG5, SCGB2A1, SCGB2B2, SCGB3A2, SCGN, SCIMP,
SCIN, SCLT1, SCLY, SCMH1, SCML2, SCN10A, SCN11A, SCN1B, SCN2A, SCN2B, SCN3B, SCN4A, SCN4B, SCN5A, SCN7A, SCN8A, SCN9A, SCNM1, SCNN1A, SCNN1B, SCNN1D, SCO1, SCO2, SCOC, SCP2,
SCPEP1, SCRG1, SCRIB, SCRN1, SCRN2, SCRN3, SCRT1, SCRT2, SCTR, SCUBE1, SCUBE3, SCX, SCYGR8, SCYL1, SCYL2, SCYL3, SDAD1, SDC1, SDC2, SDC3, SDC4, SDCBP, SDCBP2, SDCCAG8, SDE2,
SDF2, SDF2L1, SDF4, SDHA, SDHAF1, SDHAF2, SDHAF3, SDHAF4, SDHB, SDHC, SDHD, SDK1, SDK2, SDR16C5, SDR39U1, SDR42E1, SDR42E2, SDS, SDSL, SEC11A, SEC11C, SEC13, SEC14L1, SEC14L2, SEC14L4,
SEC14L5, SEC16A, SEC16B, SEC22A, SEC22B, SEC22C, SEC23B, SEC23IP, SEC24A, SEC24B, SEC24C, SEC24D, SEC31A, SEC31B, SEC61A2, SEC61B, SEC61G, SEC62, SEC63, SECISBP2, SECISBP2L, SECTM1, SEH1L, SEL1L, SEL1L2,
SEL1L3, SELENBP1, SELENOF, SELENOH, SELENOI, SELENOK, SELENOM, SELENON, SELENOO, SELENOP, SELENOS, SELENOT, SELENOW, SELP, SELPLG, SEM1, SEMA3A, SEMA3B, SEMA3C, SEMA3D, SEMA3E, SEMA3F, SEMA4A, SEMA4B, SEMA4C,
SEMA4D, SEMA4F, SEMA4G, SEMA5A, SEMA5B, SEMA6A, SEMA6B, SEMA6C, SEMA6D, SEMA7A, SENP1, SENP2, SENP5, SENP6, SENP7, SENP8, SEPHS1, SEPHS2, SEPSECS, SEPTIN1, SEPTIN10, SEPTIN11, SEPTIN2, SEPTIN3, SEPTIN4,
SEPTIN5, SEPTIN6, SEPTIN7, SEPTIN8, SEPTIN9, SERAC1, SERBP1, SERF2, SERGEF, SERHL2, SERINC1, SERINC2, SERINC3, SERINC4, SERINC5, SERP1, SERPINA1, SERPINA10, SERPINA11, SERPINA12, SERPINA3, SERPINA4, SERPINA5, SERPINA6, SERPINA7,
SERPINB1, SERPINB6, SERPINB8, SERPINB9, SERPINC1, SERPIND1, SERPINE1, SERPINE2, SERPINF1, SERPINF2, SERPING1, SERPINH1, SERPINI1, SERTAD1, SERTAD2, SERTAD3, SERTAD4, SERTM1, SESN1, SESN2, SESN3, SESTD1, SET, SETBP1, SETD1A,
SETD1B, SETD2, SETD3, SETD4, SETD5, SETD7, SETD9, SETDB1, SETDB2, SETMAR, SETX, SEZ6, SEZ6L, SEZ6L2, SF1, SF3A1, SF3A2, SF3A3, SF3B1, SF3B2, SF3B3, SF3B4, SF3B5, SF3B6, SFI1,
SFMBT1, SFMBT2, SFN, SFPQ, SFR1, SFRP1, SFRP2, SFRP4, SFRP5, SFSWAP, SFT2D1, SFT2D2, SFT2D3, SFTA2, SFTA3, SFTPB, SFTPC, SFTPD, SFXN1, SFXN2, SFXN3, SFXN4, SFXN5, SGCA, SGCB,
SGCD, SGCE, SGCZ, SGF29, SGIP1, SGK1, SGK2, SGK3, SGMS1, SGMS2, SGO2, SGPL1, SGPP1, SGPP2, SGSH, SGSM1, SGSM2, SGSM3, SGTA, SGTB, SH2B1, SH2B2, SH2B3, SH2D1B, SH2D2A,
SH2D3A, SH2D3C, SH2D4A, SH2D4B, SH2D5, SH2D6, SH2D7, SH3BGR, SH3BGRL, SH3BGRL2, SH3BGRL3, SH3BP1, SH3BP2, SH3BP4, SH3BP5, SH3BP5L, SH3D19, SH3GL1, SH3GL3, SH3GLB1, SH3GLB2, SH3KBP1, SH3PXD2A, SH3PXD2B, SH3RF1,
SH3RF2, SH3RF3, SH3TC1, SH3TC2, SH3YL1, SHANK1, SHANK2, SHANK3, SHARPIN, SHB, SHBG, SHC1, SHC2, SHC3, SHC4, SHCBP1, SHCBP1L, SHD, SHE, SHF, SHFL, SHH, SHISA4, SHISA5, SHISA6,
SHISA7, SHISA8, SHISA9, SHISAL1, SHISAL2A, SHKBP1, SHLD1, SHLD2, SHLD3, SHMT1, SHMT2, SHOC1, SHOC2, SHOX, SHOX2, SHPRH, SHQ1, SHROOM1, SHROOM2, SHROOM3, SHROOM4, SHTN1, SI, SIAE, SIAH1,
SIAH2, SIDT2, SIGIRR, SIGLEC1, SIGLEC10, SIGLEC11, SIGLEC14, SIGLEC15, SIGLEC5, SIGLEC6, SIGLEC7, SIGLEC8, SIGLECL1, SIGMAR1, SIK1, SIK2, SIK3, SIKE1, SIL1, SIM2, SIMC1, SIN3A, SIN3B, SINHCAF, SIPA1,
SIPA1L1, SIPA1L2, SIPA1L3, SIRAL1, SIRAL2, SIRPA, SIRPB1, SIRPB2, SIRT1, SIRT2, SIRT3, SIRT4, SIRT5, SIRT6, SIRT7, SIVA1, SIX1, SIX2, SIX3, SIX4, SIX5, SIX6, SKA2, SKA3, SKAP1,
SKAP2, SKI, SKIC2, SKIC3, SKIC8, SKIDA1, SKIL, SKOR1, SKOR2, SKP1, SKP2, SLA, SLAIN1, SLAIN2, SLAMF1, SLAMF7, SLAMF9, SLBP, SLC10A2, SLC10A3, SLC10A4, SLC10A7, SLC11A1, SLC11A2, SLC12A1,
SLC12A2, SLC12A3, SLC12A4, SLC12A5, SLC12A6, SLC12A7, SLC12A8, SLC12A9, SLC13A1, SLC13A2, SLC13A3, SLC13A4, SLC14A2, SLC15A3, SLC15A4, SLC16A1, SLC16A10, SLC16A11, SLC16A13, SLC16A2, SLC16A3, SLC16A5, SLC16A6, SLC16A7, SLC16A9,
SLC17A1, SLC17A5, SLC17A6, SLC17A7, SLC17A8, SLC17A9, SLC18A2, SLC18A3, SLC18B1, SLC19A1, SLC19A3, SLC1A1, SLC1A2, SLC1A3, SLC1A4, SLC1A5, SLC1A6, SLC1A7, SLC20A1, SLC20A2, SLC22A1, SLC22A10, SLC22A11, SLC22A12, SLC22A13,
SLC22A14, SLC22A16, SLC22A17, SLC22A2, SLC22A23, SLC22A3, SLC22A31, SLC22A4, SLC22A5, SLC22A6, SLC22A7, SLC22A8, SLC22A9, SLC23A1, SLC23A2, SLC23A3, SLC24A1, SLC24A2, SLC24A3, SLC24A4, SLC25A1, SLC25A10, SLC25A11, SLC25A12, SLC25A13,
SLC25A14, SLC25A15, SLC25A17, SLC25A18, SLC25A19, SLC25A20, SLC25A21, SLC25A22, SLC25A23, SLC25A24, SLC25A25, SLC25A26, SLC25A27, SLC25A28, SLC25A29, SLC25A3, SLC25A32, SLC25A33, SLC25A34, SLC25A35, SLC25A36, SLC25A37, SLC25A39, SLC25A4, SLC25A40,
SLC25A41, SLC25A42, SLC25A43, SLC25A44, SLC25A45, SLC25A47, SLC25A48, SLC25A5, SLC25A51, SLC25A52, SLC25A53, SLC25A6, SLC26A1, SLC26A10P, SLC26A11, SLC26A2, SLC26A3, SLC26A5, SLC26A8, SLC26A9, SLC27A1, SLC27A2, SLC27A3, SLC27A4, SLC27A5,
SLC27A6, SLC28A1, SLC29A1, SLC29A2, SLC29A3, SLC29A4, SLC2A1, SLC2A10, SLC2A11, SLC2A13, SLC2A14, SLC2A3, SLC2A4, SLC2A4RG, SLC2A5, SLC2A6, SLC2A7, SLC2A8, SLC2A9, SLC30A1, SLC30A10, SLC30A2, SLC30A3, SLC30A4, SLC30A5,
SLC30A6, SLC30A7, SLC31A1, SLC32A1, SLC33A1, SLC33A2, SLC34A2, SLC34A3, SLC35A1, SLC35A3, SLC35A4, SLC35A5, SLC35B1, SLC35B2, SLC35B3, SLC35B4, SLC35C1, SLC35D1, SLC35D2, SLC35D3, SLC35D4, SLC35E1, SLC35E2A, SLC35E2B, SLC35E3,
SLC35E4, SLC35F1, SLC35F2, SLC35F3, SLC35F5, SLC35F6, SLC35G1, SLC35G2, SLC35G4, SLC35G6, SLC35H1, SLC36A1, SLC36A4, SLC37A1, SLC37A2, SLC37A3, SLC38A1, SLC38A10, SLC38A11, SLC38A12, SLC38A2, SLC38A3, SLC38A4, SLC38A7, SLC38A8,
SLC38A9, SLC39A1, SLC39A10, SLC39A11, SLC39A12, SLC39A13, SLC39A14, SLC39A3, SLC39A4, SLC39A5, SLC39A6, SLC39A7, SLC39A8, SLC39A9, SLC3A2, SLC40A1, SLC41A1, SLC41A2, SLC41A3, SLC43A1, SLC43A2, SLC43A3, SLC44A1, SLC44A2, SLC44A3,
SLC44A4, SLC44A5, SLC45A1, SLC45A2, SLC45A3, SLC45A4, SLC46A1, SLC47A1, SLC48A1, SLC49A3, SLC4A1, SLC4A10, SLC4A11, SLC4A1AP, SLC4A2, SLC4A3, SLC4A4, SLC4A5, SLC4A7, SLC4A8, SLC4A9, SLC50A1, SLC51B, SLC52A2, SLC52A3,
SLC5A10, SLC5A11, SLC5A12, SLC5A2, SLC5A3, SLC5A4, SLC5A5, SLC5A6, SLC5A9, SLC60A1, SLC60A2, SLC66A1, SLC66A1LP, SLC66A2, SLC66A3, SLC67A1, SLC67A1-AS, SLC67A2, SLC68A1, SLC6A1, SLC6A11, SLC6A12, SLC6A13, SLC6A15, SLC6A17,
SLC6A18, SLC6A19, SLC6A2, SLC6A20, SLC6A3, SLC6A4, SLC6A6, SLC6A8, SLC6A9, SLC71A1, SLC71A2, SLC75A1, SLC7A1, SLC7A10, SLC7A11, SLC7A2, SLC7A5, SLC7A6, SLC7A6OS, SLC7A7, SLC7A8, SLC7A9, SLC8A1, SLC8A2, SLC8A3,
SLC8B1, SLC9A1, SLC9A2, SLC9A3, SLC9A5, SLC9A6, SLC9A7, SLC9A8, SLC9A9, SLC9B1, SLC9B2, SLC9C2, SLC9D1, SLCO1A2, SLCO2A1, SLCO2B1, SLCO3A1, SLCO4A1, SLCO4C1, SLCO5A1, SLF1, SLF2, SLFN11, SLFN12, SLFN12L,
SLFN13, SLFN14, SLFN5, SLFNL1, SLIRP, SLIT1, SLIT2, SLIT3, SLITRK1, SLITRK2, SLITRK3, SLITRK4, SLITRK5, SLK, SLMAP, SLN, SLPI, SLTM, SLU7, SLURP1, SLX4, SLX4IP, SLX9, SMAD1, SMAD2,
SMAD3, SMAD4, SMAD5, SMAD6, SMAD7, SMAD9, SMAGP, SMAP1, SMAP2, SMARCA2, SMARCA4, SMARCA5, SMARCAD1, SMARCAL1, SMARCC1, SMARCC2, SMARCD1, SMARCD2, SMARCD3, SMARCE1, SMC1A, SMC2, SMC3, SMC4, SMC5,
SMC6, SMCHD1, SMCO4, SMCP, SMCR8, SMDT1, SMG1, SMG5, SMG6, SMG7, SMG8, SMG9, SMIM1, SMIM10, SMIM10L1, SMIM10L2A, SMIM10L2B, SMIM11, SMIM11B, SMIM12, SMIM13, SMIM14, SMIM15, SMIM19, SMIM20,
SMIM21, SMIM22, SMIM23, SMIM24, SMIM26, SMIM29, SMIM30, SMIM39, SMIM43, SMIM7, SMIM8, SMKR1, SMNDC1, SMO, SMOC2, SMOX, SMPD1, SMPD2, SMPD3, SMPD4, SMPDL3B, SMPX, SMS, SMTN, SMTNL2,
SMU1, SMUG1, SMURF1, SMURF2, SMYD2, SMYD3, SMYD4, SMYD5, SNAI1, SNAI2, SNAI3, SNAP23, SNAP25, SNAP29, SNAP47, SNAP91, SNAPC2, SNAPC3, SNAPC4, SNAPC5, SNAPIN, SNCA, SNCAIP, SNCB, SNCG,
SND1, SNED1, SNF8, SNIP1, SNN, SNPH, SNRK, SNRNP200, SNRNP25, SNRNP27, SNRNP35, SNRNP40, SNRNP48, SNRNP70, SNRPA, SNRPA1, SNRPB, SNRPB2, SNRPC, SNRPD1, SNRPD2, SNRPD3, SNRPE, SNRPF, SNRPG,
SNRPN, SNTA1, SNTB1, SNTB2, SNTG1, SNTG2, SNU13, SNUPN, SNURF, SNX1, SNX10, SNX11, SNX12, SNX13, SNX14, SNX15, SNX16, SNX17, SNX18, SNX19, SNX2, SNX20, SNX21, SNX22, SNX24,
SNX25, SNX27, SNX29, SNX3, SNX30, SNX32, SNX33, SNX4, SNX5, SNX6, SNX7, SNX8, SNX9, SOAT1, SOAT2, SOBP, SOCS1, SOCS2, SOCS3, SOCS4, SOCS5, SOCS6, SOCS7, SOD1, SOD2,
SOHLH1, SOHLH2, SON, SORBS1, SORBS2, SORBS3, SORCS1, SORCS2, SORCS3, SORD, SORL1, SORT1, SOS1, SOS2, SOST, SOWAHA, SOWAHC, SOWAHD, SOX1, SOX11, SOX12, SOX13, SOX17, SOX18, SOX2,
SOX21, SOX3, SOX30, SOX4, SOX5, SOX6, SOX7, SOX8, SOX9, SP1, SP100, SP140, SP140L, SP2, SP3, SP4, SP5, SP6, SP7, SP8, SP9, SPA17, SPACA1, SPACA3, SPACA4,
SPACA5, SPACA6, SPACA7, SPACA9, SPACDR, SPAG1, SPAG16, SPAG17, SPAG4, SPAG5, SPAG6, SPAG7, SPAG9, SPANXN1, SPANXN3, SPARC, SPART, SPAST, SPATA1, SPATA12, SPATA13, SPATA17, SPATA18, SPATA19, SPATA2

Transcription factor: EGR1 (early growth response 1)
